Compound: WAY-100135
Species: Homo sapiens
Database: DGIdb

Targets (4):
- ALDH1A1 (aldehyde dehydrogenase 1 family member A1): DTC
- ALOX15 (arachidonate 15-lipoxygenase): DTC
- CYP3A4 (cytochrome P450 family 3 subfamily A member 4): DTC
- HTR1A (5-hydroxytryptamine receptor 1A): inhibitor; GuideToPharmacology
